Disease: SM-AHNMD
Species: Homo sapiens
Database: Alliance of Genome Resources disease annotations
Identifier: DOID:4797
Synonyms: systemic mastocytosis with associated clonal haematological non-mast cell lineage disease; systemic mastocytosis with associated clonal, hematologic non-mast-cell lineage disease
Parent terms: is a systemic mastocytosis
Evidence codes: IAGP association of genotype and phenotype

Associated genes (1):
- ASXL1 (ASXL transcriptional regulator 1): implicated, IAGP PMID:24465546
